GO term: wound healing, spreading of cells
Species: Mus musculus
Database: Gene Ontology annotations
Description: The migration of a cell along or through a wound gap that contributes to the reestablishment of a continuous surface.
Identifier: GO:0044319
Synonyms: cell migration involved in wound healing epiboly
Parent terms: is a cell migration; part of epiboly involved in wound healing
Child terms with annotated genes: wound healing, spreading of epidermal cells (16)
Aspect: biological process
Evidence codes: IEA electronic annotation; IMP mutant phenotype; ISO sequence orthology; ISS sequence or structural similarity; TAS traceable author statement

Genes annotated directly (11):
- Arhgap35 (Rho GTPase activating protein 35): involved in, IMP PMID:18502760
- Ddr1 (discoidin domain receptor family, member 1): involved in, IMP PMID:12065315; IEA; ISO
- Rhoc (ras homolog family member C): involved in, ISS
- Pard3 (par-3 family cell polarity regulator): acts upstream of or within, IMP PMID:19540120
- Mrtfa (myocardin related transcription factor A): involved in, ISO
- Snai2 (snail family zinc finger 2): involved in, TAS PMID:18663143
- Tmeff2 (transmembrane protein with EGF-like and two follistatin-like domains 2): acts upstream of or within, ISO PMID:24632071
- Rhoa (ras homolog family member A): involved in, ISS
- Tor1a (torsin family 1, member A (torsin A)): involved in, IMP PMID:18827015
- Pdcd10 (programmed cell death 10): involved in, ISO
- Cd151 (CD151 antigen): acts upstream of or within, ISO PMID:17716972

Genes annotated directly: involved in, ISS; ISO (5):
- Ceacam1 (CEA cell adhesion molecule 1)
- Pdpn (podoplanin)
- Flna (filamin, alpha)
- Cd44 (CD44 antigen)
- Carmil2 (capping protein regulator and myosin 1 linker 2)

Further genes annotated to more specific terms (16):
- Acvrl1 (activin A receptor, type II-like 1)
- Adam17 (a disintegrin and metallopeptidase domain 17)
- Ajuba (ajuba LIM protein)
- Arhgap24 (Rho GTPase activating protein 24)
- Col5a1 (collagen, type V, alpha 1)
- Hbegf (heparin-binding EGF-like growth factor)
- Itga5 (integrin alpha 5 (fibronectin receptor alpha))
- Itgav (integrin alpha V)
- Itgb5 (integrin beta 5)
- Lrg1 (leucine-rich alpha-2-glycoprotein 1)
- Mmp12 (matrix metallopeptidase 12)
- Msx2 (msh homeobox 2)
- Plet1 (placenta expressed transcript 1)
- Scnn1b (sodium channel, nonvoltage-gated 1 beta)
- Scnn1g (sodium channel, nonvoltage-gated 1 gamma)
- Wnt7a (WNT family member 7A)
